Organism: Homo sapiens
Source: Enrichr library PFOCR Pathways 2023
Set type: genes read from a pathway figure of a published paper
Resource: https://pfocr.wikipathways.org/

Genes (9):
ATG7 ATG3 HIF1A HDAC4 AXL CDH1 SMAD3 CRYAB YWHAZ

Gene set: PMC7052942 F2
Study: PMC7052942
